BL2844 (MED12)
Homo sapiens, Harmonizome dataset NURSA Protein Complexes

Set type: protein complex
Association: protein-protein complex associations by identification of protein in complex recovered using IP-MS
Measurement: protein complex by immuno-precipitation followed by mass spectrometry

Genes (99):
POLR1A KDM1A MED20 MED14 TLE3 SPTBN1 CLTC CCAR1 HNRNPA1 KHDRBS1 ZMYND8 NCOR1 HNRNPK HSPA5 MED25 HSPA6 HSPA8 MED10 MED31 DDX5 CUTA NUMA1 HSPA9 HSPB1 DIAPH2
HNRNPUL2 NOLC1 XRCC6 CREBBP MED12 ANAPC7 MED8 MED24 MED22 SPTAN1 MED4 GTF2I HNRNPM WRNIP1 DDX3X HSPA1L HCFC1 TUBB1 DMAP1 MED29 DDX17 NONO TUBB SLTM TKT
MED16 MED17 LMNA MED13L CDK19 SQSTM1 MED11 NUP133 CDC27 CDK9 MED15 G3BP1 RCOR1 MED18 TUBB4B EEF1A1 SMC3 MED28 FBXW7 MED12L TPR TARDBP MATR3 CDK8 HSPA1A
TUBA1B UBR5 MED30 TUBA4A POLR1C TUBA3C MED23 KHDRBS2 CHAF1B MED6 POLR1D SNRPG POLR2E MED27 MED1 TAF10 TUBB3 CCNC ACTC1 FLNA HNRNPU MED21 MED13 HNRNPR
